# rno-miR-875

Organism: Rattus norvegicus
Source: miRDB v6.0
Method: targets predicted by MirTarget, scored from 50 to 100; a score above 80 is most likely real

Predicted targets, score 80 to 90 (9):
Adcy7, Ddx50, Giot1, Itprid2, Mrs2, Mylip, Senp7, Smc1b, Usf2

Predicted targets, score 90 to 100 (5):
- Rnf139 (ring finger protein 139)
- Gpcpd1 (glycerophosphocholine phosphodiesterase 1)
- Dixdc1 (DIX domain containing 1)
- Stag2 (STAG2 cohesin complex component)
- Clec2d2l3 (C-type lectin domain family 2 member D2 like 3)
